Organism: Aspergillus nidulans FGSC A4
Source: Gene Ontology annotations
Aspect: biological process
Evidence codes: IBA biological aspect of ancestor; IEA electronic annotation

Genes annotated directly (1):
- ANIA_04889 (THUMP domain-containing protein): involved in, IBA; IEA

Genes annotated directly: involved in, IEA (10):
- ANIA_00956 (tRNA-dihydrouridine synthase family protein)
- ANIA_07028 (uncharacterized protein)
- ANIA_02967 (tRNA-dihydrouridine(20) synthase (NAD(+)))
- dus3
- ANIA_00804
- ANIA_00141
- ANIA_08214 (tRNA-ribosyltransferase family protein)
- ANIA_06522
- ANIA_05119
- trm8

Genes annotated directly: involved in, IBA (5):
- ANIA_00072 (pseudouridine synthase PUS4)
- ANIA_02451 (queuosine 5'-phosphate N-glycosylase/hydrolase)
- ANIA_04093 (tRNA-specific adenosine deaminase)
- ANIA_06604 (Elongator subunit IKI1)
- trm82

Further genes annotated to more specific terms (46):
ANIA_03603, dph3, trm6, ANIA_10771, nbp35, ppm2, cia1, ANIA_10450, ANIA_08780, ANIA_00984, ANIA_10832, ANIA_00450, ANIA_09406, ANIA_00502, ANIA_04786, ANIA_05738, ncs2, ANIA_06577, ANIA_02508, trm10, kae1, ANIA_05215, sitA, ANIA_00191, ANIA_06165,
ANIA_10721, ANIA_01751, ANIA_10395, ANIA_02294, trm5, ANIA_04714, trm44, ANIA_03170, trm61, ANIA_00130, ANIA_06349, ANIA_10551, ANIA_00247, ANIA_02499, ANIA_10353, ANIA_00757, ANIA_00114, uba4, ANIA_07709, ANIA_08867, cbr1

GO term: tRNA modification
The covalent alteration of one or more nucleotides within a tRNA molecule to produce a tRNA molecule with a sequence that differs from that coded genetically.
Identifier: GO:0006400
Parent terms: is a tRNA processing; is a RNA modification
Child terms with annotated genes: tRNA wobble base modification (28); tRNA dihydrouridine synthesis (3); tRNA threonylcarbamoyladenosine modification (3); charged-tRNA amino acid modification (4); tRNA methylation (19); tRNA pseudouridine synthesis (3); wybutosine biosynthetic process (3); tRNA thio-modification (5); tRNA acetylation (1); cyclic threonylcarbamoyladenosine biosynthetic process (1); mitochondrial tRNA modification (4)
